Organism: Caenorhabditis elegans
Source: Gene Ontology annotations
Aspect: biological process
Evidence codes: IEA electronic annotation

Genes annotated directly (1):
- heh-1 (Putative protein heh-1): involved in, IEA

GO term: intracellular cholesterol transport
The directed movement of cholesterol, cholest-5-en-3-beta-ol, within cells.
Identifier: GO:0032367
Parent terms: is a cholesterol transport; is a intracellular sterol transport
